Organism: Danio rerio
Source: Gene Ontology annotations
Aspect: cellular component
Evidence codes: IBA biological aspect of ancestor; IEA electronic annotation; ISS sequence or structural similarity

Genes annotated directly (4):
- gigyf2 (GRB10 interacting GYF protein 2): is active in, IBA
- sirt2 (sirtuin 2 (silent mating type information regulation 2, homolog) 2 (S. cerevisiae)): located in, ISS
- slc5a7b: is active in, IBA
- th2 (tyrosine hydroxylase 2): is active in, IBA

Genes annotated directly: located in, ISS; IEA (13):
- dlg2 (discs large MAGUK scaffold protein 2)
- smn1 (survival of motor neuron 1, telomeric)
- glra1 (glycine receptor, alpha 1)
- pi4k2a (phosphatidylinositol 4-kinase type 2 alpha)
- fzd5 (frizzled class receptor 5)
- myo1d (myosin 1D)
- dip2ba (DIP2 acetate--CoA ligase B (putative)a)
- rgs8 (regulator of G protein signaling 8)
- klhl24a (kelch like family member 24a)
- rogdi (rogdi atypical leucine zipper)
- shtn1 (shootin 1)
- atoh7 (atonal bHLH transcription factor 7)
- elavl4 (ELAV like RNA binding protein 4)

Genes annotated directly: located in, IEA (17):
- cacna1c (calcium voltage-gated channel subunit alpha1 C)
- cdk5r1b (cyclin dependent kinase 5, regulatory subunit 1b (p35))
- cplx1 (complexin 1)
- cplx2b (complexin 2b)
- crmp1 (collapsin response mediator protein 1)
- dbnlb (drebrin like b)
- dhx36 (DEAH-box helicase 36)
- kcnb1 (potassium voltage-gated channel subfamily B member 1)
- kcnb2a (potassium voltage-gated channel subfamily B member 2a)
- kcnb2b (potassium voltage-gated channel subfamily B member 2b)
- kcnd2 (potassium voltage-gated channel subfamily D member 2)
- kcnk1b (potassium two pore domain channel subfamily K member 1b)
- neurl1aa (neuralized E3 ubiquitin protein ligase 1Aa)
- oprm1 (opioid receptor, mu 1)
- ptprda (protein tyrosine phosphatase receptor type Da)
- rtn4rl1a (reticulon 4 receptor-like 1a)
- sorcs2 (sortilin-related VPS10 domain containing receptor 2)

GO term: perikaryon
The portion of the cell soma (neuronal cell body) that excludes the nucleus.
Identifier: GO:0043204
Parent terms: is a cellular anatomical structure; part of neuronal cell body
